Set: hyp7(WBbt:0004147)
Species: Caenorhabditis elegans
Database: WormEnrichr library Anatomic Associations WormBase 2018
Set type: genes associated with an anatomical structure

Genes (22):
alx-1, chw-1, cki-2, daf-12, ddb-1, ect-2, eff-1, egl-17, egl-18, eor-1, eor-2, eps-8, let-765, lin-12, lin-36, mab-5, plx-1, sel-2, smp-1, sur-2, vang-1, vav-1
